Organism: Homo sapiens
Source: Probes & Drugs

Targets (10):
- EPHB6 (EPH receptor B6): biochemical pActivity 6.15
- AAK1 (AP2 associated kinase 1): biochemical pActivity 4.28
- ACVR1 (activin A receptor type 1): biochemical pActivity 6.0
- STK16 (serine/threonine kinase 16): biochemical pActivity 4.29
- NLK (nemo like kinase): inhibitor; biochemical pActivity 5.82
- COQ8A (coenzyme Q8A): biochemical pActivity 6.72
- GAK (cyclin G associated kinase): inhibitor; biochemical pActivity 7.64; cellular pActivity 6.92
- ABL1 (ABL proto-oncogene 1, non-receptor tyrosine kinase): biochemical pActivity 5.92
- RIPK2 (receptor interacting serine/threonine kinase 2): inhibitor; biochemical pActivity 6.51; cellular pActivity 6.44
- ATM (ATM serine/threonine kinase): inhibitor; biochemical pActivity 6.69

Compound: CA93.0
